Organism: Homo sapiens
Source: Harmonizome dataset dbGAP Gene-Trait Associations
Set type: trait
Association: gene-trait associations curated from genetic association studies
Measurement: genetic association by data aggregation from genome-wide association and other genetic association studies

Genes (11):
TMOD3, TMOD2, PDE4D, RSPO2, DLEU7, PPP2R2B, GUCY1B2, CETP, BTBD16, RPLP2, ARMS2

Set: Apolipoprotein A-I
